Gene set: ABCB6
Species: Homo sapiens
Database: Harmonizome dataset Pathway Commons Protein-Protein Interactions
Description: ATP-binding cassette, sub-family B (MDR/TAP), member 6 (Langereis blood group). The membrane-associated protein encoded by this gene is a member of the superfamily of ATP-binding cassette (ABC) transporters. ABC proteins transport various molecules across extra- and intra-cellular membranes. ABC genes are divided into seven distinct subfamilies (ABC1, MDR/TAP, MRP, ALD, OABP, GCN20, White). This protein is a member of the MDR/TAP subfamily. Members of the MDR/TAP subfamily are involved in multidrug resistance as well as antigen presentation. This half-transporter likely plays a role in mitochondrial function. Localized to 2q26, this gene is considered a candidate gene for lethal neonatal metabolic syndrome, a disorder of mitochondrial function. [provided by RefSeq, Jul 2008] (NCBI Entrez Gene Database, 10058)
Link: http://www.ncbi.nlm.nih.gov/gene/10058
Set type: interacting protein
Association: protein-protein associations from low-throughput or high-throughput protein-protein interaction data
Measurement: association by data aggregation

Genes (28):
- WRNIP1 (WRN helicase interacting protein 1)
- ANKRD13A (ankyrin repeat domain 13A)
- PEG10 (paternally expressed 10)
- TOM1L1 (target of myb1 like 1 membrane trafficking protein)
- RLIM (ring finger protein, LIM domain interacting)
- TSG101 (tumor susceptibility 101)
- ITCH (itchy E3 ubiquitin protein ligase)
- IRAK1 (interleukin 1 receptor associated kinase 1)
- MAGED1 (MAGE family member D1)
- CSTF1 (cleavage stimulation factor subunit 1)
- BIRC2 (baculoviral IAP repeat containing 2)
- UBC (ubiquitin C)
- NT5DC2 (5'-nucleotidase domain containing 2)
- TOMM40 (translocase of outer mitochondrial membrane 40)
- TCAF1 (TRPM8 channel associated factor 1)
- PIK3R3 (phosphoinositide-3-kinase regulatory subunit 3)
- DZIP3 (DAZ interacting zinc finger protein 3)
- XIAP (X-linked inhibitor of apoptosis)
- BMI1 (BMI1 proto-oncogene, polycomb ring finger)
- DIABLO (diablo IAP-binding mitochondrial protein)
- MAX (MYC associated transcriptional regulator X)
- E2F1 (E2F transcription factor 1)
- NEDD4L (NEDD4 like E3 ubiquitin protein ligase)
- TAF1 (TATA-box binding protein associated factor 1)
- RNF2 (ring finger protein 2)
- MYC (MYC proto-oncogene, bHLH transcription factor)
- IRAK2 (interleukin 1 receptor associated kinase 2)
- TOLLIP (toll interacting protein)
